microRNA set: GRASP
Species: Homo sapiens
Database: miEAA, miRTarBase mature

microRNAs (9):
hsa-miR-1226-3p hsa-miR-3166 hsa-miR-335-5p hsa-miR-3914 hsa-miR-3975 hsa-miR-593-5p hsa-miR-6877-5p hsa-miR-873-5p hsa-miR-941
